Organism: Homo sapiens
Source: singleCellBase
Tissue: Lymph node

Markers, PMID 32426372 (4):
- CLDN11 (claudin 11)
- FOXC2 (forkhead box C2)
- GATA2 (GATA binding protein 2)
- ESAM (endothelial cell adhesion molecule)

Cell type: Valve, Lymph node
Papers: A Single-Cell Transcriptional Roadmap of the Mouse and Human Lymph Node Lymphatic Vasculature
